Transcription factor: CTCF (CCCTC-binding factor)
Species: Homo sapiens
Database: ChEA3 tissue library, other lower GI
Content: genes co-expressed with the factor in samples of this tissue

Co-expressed genes (300):
TCF20, NEO1, CKAP5, KDM3B, TP53BP2, KDM1A, STARD7, ADNP, CNOT1, DHX9, H2AZ2, ZNF318, ARHGAP35, SNRNP200, IPO5, NUP205, CRKL, SIN3A, ZNF609, ADAR, AGO1, RCOR1, ANKRD17, CSNK2A2, EP300,
SIPA1L1, EIF4G3, SP1, AMER1, KLHDC10, XRCC5, HSP90AB1, NSD2, MYH10, RAPGEF2, CASK, ATP9A, ZBTB5, MCM4, HUWE1, SETD2, COPB2, UBA2, MAPK1, TNPO3, IPO9, LRPPRC, LARP1, ECPAS, ANAPC1,
ARID1A, SEPHS1, EIF4B, EIF4G2, RBBP7, ZCCHC14, PARD3B, RMND5A, PRPF8, MSH6, EXOC2, CHD8, VAPB, SCAF8, SAP130, CTNNB1, KDM5B, EPRS1, UBE4B, GTF2IP4, URI1, ERLIN2, VANGL2, KAT14, ODC1,
CBX5, SETBP1, GTF2I, MTOR, IARS2, CAMSAP1, MED14, CCDC136, ICE1, COPG2, SF3B3, NSD1, GRIK4, ZNF827, NONO, TICRR, DCAF7, CTNNA1, KIDINS220, DCAF1, CCDC93, USP24, DUSP16, XPO7, ZBTB40,
KHDRBS1, SMARCD1, TAB2, PABPC1, FOXJ3, ATPAF1, PRKDC, ASXL1, PJA1, TRIP12, COPA, CTNND1, FAM168B, POLA1, CASC3, HTATSF1, SUSD1, ALDH18A1, NR2C2, MTMR4, MPDZ, NPM1, TRIM24, EXT2, POGK,
SAP30L, RBM22, NBR1, HSPA8, XPO5, TNS3, TUBB, CEP85, RBM12, IGFBPL1, AJUBA, CCNI, TRRAP, ENC1, TOPBP1, MCMBP, ELP1, FCHSD2, ARHGEF11, TPX2, GPBP1L1, NCOA1, IGF2BP1, ANKMY2, YEATS2,
GAB1, RRM1, CSDE1, CLASP1, EIF4EBP2, PCDHGC4, FBXO34, NUP160, FZD1, EFCAB14, SGPL1, ALS2, NUP98, PPP4R1, RAF1, MYO1B, SH3BP4, FAT1, DOCK1, ZBTB39, TSC22D1, BCOR, DIP2B, TENT4A, WDR33,
FAF2, ANKRD50, EML1, UBE3C, ERLIN1, DDX42, DDX47, CLTC, DSP, AREL1, KIF13A, SEC31A, ANKH, KIF3B, CREBBP, CUL1, BLTP2, ADGRA3, ZNF45, HNRNPUL2-BSCL2, IARS1, DCAF12, CMTM4, CDK6, TMEM248,
RAD21, DDB1, ADNP2, BAZ1B, DYRK1A, APC, FRAS1, APP, WDR11, ATRN, NUP133, FZD7, ACACA, ZNF792, SEPTIN8, ASH1L, USP22, ROBO2, ATF6, MYORG, DACT1, ADGRL3, TSC1, SPEN, CUL4A,
OR13E1P, MAP2K4, AFDN, RTL9, HEATR1, GYG2, GPC4, WAC, CBX2, AHCTF1, CBL, VPS35, ARFGEF2, SETD3, EML4, FMNL2, ATP2B1, SPTAN1, ZNF740, REPS1, ANKS6, GPRASP1, SCAF4, HASPIN, ARID2,
ZSWIM5, PAK2, HNRNPC, THRB, TRIM44, IRF2BP2, TRIO, HIPK2, PLAGL2, TFDP1, RYK, CDK13, MDH1, ZNF134, JAK1, RFWD3, TFCP2, MCM2, SETD5, HIVEP1, RFX7, CDC42BPA, RTL6, HSPA9, MACROH2A1,
TSPAN6, HSPD1, KIF1B, USP28, LMNB1, MTMR1, SORT1, TRAPPC11, KANK4, BMP2K, TRAF3, SMC1A, OSBP, RAB22A, CAND1, DACH1, GPRASP2, UBP1, PPP2R5C, SOCS7, FOXA1, SPTBN1, CPSF7, CUL3, ZMYM4
